Gene class: Biological rhythms
Species: Homo sapiens
Database: Human Protein Atlas

Genes (145):
- AANAT (aralkylamine N-acetyltransferase)
- ADCY1 (adenylate cyclase 1)
- AHR (aryl hydrocarbon receptor)
- ATF4 (activating transcription factor 4)
- ATG7 (autophagy related 7)
- BHLHE40 (basic helix-loop-helix family member e40)
- BHLHE41 (basic helix-loop-helix family member e41)
- BMAL1 (basic helix-loop-helix ARNT like 1)
- BMAL2 (basic helix-loop-helix ARNT like 2)
- BTRC (beta-transducin repeat containing E3 ubiquitin protein ligase)
- CAVIN3 (caveolae associated protein 3)
- CBX3 (chromobox 3)
- CCAR2 (cell cycle and apoptosis regulator 2)
- CDK1 (cyclin dependent kinase 1)
- CDK5 (cyclin dependent kinase 5)
- CDK5R1 (cyclin dependent kinase 5 regulatory subunit 1)
- CIART (circadian associated repressor of transcription)
- CIPC (CLOCK interacting pacemaker)
- CLOCK (clock circadian regulator)
- CREB1 (cAMP responsive element binding protein 1)
- CREBBP (CREB binding lysine acetyltransferase)
- CREM (cAMP responsive element modulator)
- CRTC1 (CREB regulated transcription coactivator 1)
- CRY1 (cryptochrome circadian regulator 1)
- CRY2 (cryptochrome circadian regulator 2)
- CSNK1D (casein kinase 1 delta)
- CSNK1E (casein kinase 1 epsilon)
- CSNK2A1 (casein kinase 2 alpha 1)
- CUL4A (cullin 4A)
- DBP (D-box binding PAR bZIP transcription factor)
- DDB1 (damage specific DNA binding protein 1)
- DDX5 (DEAD-box helicase 5)
- DHX9 (DExH-box helicase 9)
- DNM1L (dynamin 1L)
- DRD4 (dopamine receptor D4)
- DTL (denticleless E3 ubiquitin protein ligase adapter)
- EGR1 (early growth response 1)
- ENOX1 (ecto-NOX disulfide-thiol exchanger 1)
- ENOX2 (ecto-NOX disulfide-thiol exchanger 2)
- EP300 (EP300 lysine acetyltransferase)
- EZH2 (enhancer of zeste 2 polycomb repressive complex 2 subunit)
- FBXL3 (F-box and leucine rich repeat protein 3)
- FBXW11 (F-box and WD repeat domain containing 11)
- FBXW7 (F-box and WD repeat domain containing 7)
- GFPT1 (glutamine--fructose-6-phosphate transaminase 1)
- GPR176 (G protein-coupled receptor 176)
- GSK3B (glycogen synthase kinase 3 beta)
- HDAC1 (histone deacetylase 1)
- HDAC2 (histone deacetylase 2)
- HDAC3 (histone deacetylase 3)
- HLF (HLF transcription factor, PAR bZIP family member)
- HNF4A (hepatocyte nuclear factor 4 alpha)
- HNRNPD (heterogeneous nuclear ribonucleoprotein D)
- HNRNPU (heterogeneous nuclear ribonucleoprotein U)
- HUWE1 (HECT, UBA and WWE domain containing E3 ubiquitin protein ligase 1)
- ID1 (inhibitor of DNA binding 1)
- ID2 (inhibitor of DNA binding 2)
- ID3 (inhibitor of DNA binding 3)
- KAT2B (lysine acetyltransferase 2B)
- KDM2A (lysine demethylase 2A)
- KDM5A (lysine demethylase 5A)
- KDM5B (lysine demethylase 5B)
- KDM5C (lysine demethylase 5C)
- KDM8 (lysine demethylase 8 (putative))
- KLF10 (KLF transcription factor 10)
- KLF9 (KLF transcription factor 9)
- KMT2A (lysine methyltransferase 2A)
- LGR4 (leucine rich repeat containing G protein-coupled receptor 4)
- MAGED1 (MAGE family member D1)
- MAGEL2 (MAGE family member L2)
- MAPK10 (mitogen-activated protein kinase 10)
- MAPK8 (mitogen-activated protein kinase 8)
- MAPK9 (mitogen-activated protein kinase 9)
- MC3R (melanocortin 3 receptor)
- METTL3 (methyltransferase 3, N6-adenosine-methyltransferase complex catalytic subunit)
- MTA1 (metastasis associated 1)
- MYBBP1A (MYB binding protein 1a)
- MYCBP2 (MYC binding protein 2)
- NAMPT (nicotinamide phosphoribosyltransferase)
- NCOA2 (nuclear receptor coactivator 2)
- NCOR1 (nuclear receptor corepressor 1)
- NFIL3 (nuclear factor, interleukin 3 regulated)
- NFKB2 (nuclear factor kappa B subunit 2)
- NFYA (nuclear transcription factor Y subunit alpha)
- NGFR (nerve growth factor receptor)
- NKX2-1 (NK2 homeobox 1)
- NLGN1 (neuroligin 1)
- NOCT (nocturnin)
- NONO (non-POU domain containing octamer binding)
- NPAS2 (neuronal PAS domain protein 2)
- NR0B2 (nuclear receptor subfamily 0 group B member 2)
- NR1D1 (nuclear receptor subfamily 1 group D member 1)
- NR1D2 (nuclear receptor subfamily 1 group D member 2)
- NRIP1 (nuclear receptor interacting protein 1)
- OGT (O-linked N-acetylglucosamine (GlcNAc) transferase)
- OPN4 (opsin 4)
- PASD1 (PAS domain containing repressor 1)
- PER1 (period circadian regulator 1)
- PER2 (period circadian regulator 2)
- PER3 (period circadian regulator 3)
- PIWIL2 (piwi like RNA-mediated gene silencing 2)
- PML (PML nuclear body scaffold)
- PPARA (peroxisome proliferator activated receptor alpha)
- PPARG (peroxisome proliferator activated receptor gamma)
- PPARGC1A (PPARG coactivator 1 alpha)
- PPP1CB (protein phosphatase 1 catalytic subunit beta)
- PPP1CC (protein phosphatase 1 catalytic subunit gamma)
- PRKAA1 (protein kinase AMP-activated catalytic subunit alpha 1)
- PRKAA2 (protein kinase AMP-activated catalytic subunit alpha 2)
- PRKCG (protein kinase C gamma)
- PRKDC (protein kinase, DNA-activated, catalytic subunit)
- PRMT5 (protein arginine methyltransferase 5)
- PROK2 (prokineticin 2)
- PROX1 (prospero homeobox 1)
- PSPC1 (paraspeckle component 1)
- RACK1 (receptor for activated C kinase 1)
- RAI1 (retinoic acid induced 1)
- RELB (RELB proto-oncogene, NF-kB subunit)
- ROCK2 (Rho associated coiled-coil containing protein kinase 2)
- RORA (RAR related orphan receptor A)
- RORB (RAR related orphan receptor B)
- RORC (RAR related orphan receptor C)
- SETX (senataxin)
- SFPQ (splicing factor proline and glutamine rich)
- SIAH2 (siah E3 ubiquitin protein ligase 2)
- SIK1 (salt inducible kinase 1)
- SIN3A (SIN3 transcription regulator family member A)
- SIRT1 (sirtuin 1)
- SP1 (Sp1 transcription factor)
- SPSB4 (splA/ryanodine receptor domain and SOCS box containing 4)
- SRRD (SRR1 domain containing)
- SUV39H1 (SUV39H1 histone lysine methyltransferase)
- SUV39H2 (SUV39H2 histone lysine methyltransferase)
- TARDBP (TAR DNA binding protein)
- TEF (TEF transcription factor, PAR bZIP family member)
- THRAP3 (thyroid hormone receptor associated protein 3)
- TIMELESS (timeless circadian regulator)
- TOP1 (DNA topoisomerase I)
- TOP2A (DNA topoisomerase II alpha)
- TP53 (tumor protein p53)
- TWIST1 (twist family bHLH transcription factor 1)
- UBE3A (ubiquitin protein ligase E3A)
- USP2 (ubiquitin specific peptidase 2)
- USP7 (ubiquitin specific peptidase 7)
- USP9X (ubiquitin specific peptidase 9 X-linked)
